Organism: Homo sapiens
Source: ChEA3 tissue library, brain
Content: genes co-expressed with the factor in samples of this tissue

Co-expressed genes (300):
RP11-15P13.1, MRPS6P2, FAM228B, UBR1, AEBP2, RPAP2, MIPOL1, FRK, SPCS2P3, KLHL12, FOXN2, ASTN2, BLOC1S6, ZNF37BP, FAM241A, NOPCHAP1, TPR, RP4-742C19.12, LRRC74A, ASB3, SULT1B1, HTN1, ANKRD36BP2, TMEM212, WDPCP,
NEDD4, ATP9B, ZNF652, FSIP2, CCDC144A, TIGD1, TTN, TRAPPC3L, KIAA1328, TMEM45A, CTB-2L9.1, XAF1, SHISA9, CFAP69, KYNU, AL023806.1, KPNA5, TBC1D8B, KCNV1, IGFL4, ADAM32, VPS13C, RGPD6, INTU, ADGRB3,
CHD9, SFT2D2, RGPD8, CSMD1, DMD, C4BPB, APPBP2, MRPL45P1, ADAMTSL3, FTO, RP11-162G10.1, BDP1, RP11-153M7.3, GADL1, CCDC144BP, RP11-959F10.6, RP11-536C10.3, UNC80, CFLAR, AP000769.1, FBXO15, ZNF471, ODF2L, HYDIN2, SOD2,
MORC4, UGGT2, MYLK3, OMD, ERVW-1, CCDC88A, ZNF382, GRIA2, TFPI, ARHGAP15, ANKRD36C, R3HCC1L, ZNF736, CDK5RAP2, CYSLTR1, GXYLT1P3, HTN3, RP3-391O22.1, SLC38A6, CCDC144CP, SNX13, CPLANE1, JMY, CFAP54, LRP1B,
REXO1L1P, CSMD3, SZT2, DPY19L2P1, POTEC, SYNE1, REL, PPP1R12A, ATP10B, ZNF638, DST, ZNF99, FERRY3, SPATA6L, SMG1P1, C4orf50, NTRK3, ANKRD36, NBEA, RP11-749H20.3, PARP15, ACOT11, CLN5, ZNF37A, UNC79,
ZSCAN30, SNTG1, CYP3A5, RYR2, GOLGB1, LRRC7, MAGI2, PCLO, MCTP2, TMEM182, COL24A1, CCDC125, PEG3, TMC2, PUS7L, ERC2, PCM1, SPTLC3, HELB, ANKRD12, ABCA6, KCNE4, PEAK1, ZC3H11D, RP11-638L3.4,
NEMF, AKR1B15, HLA-DQA1, MPDZ, VPS13A, N4BP2L2, NAV3, EPHA6, ACTN4P2, LDHAL6CP, JMJD1C, DNA2, KALRN, RP11-556G22.1, MDGA2, USP33, ATXN3, RALGAPA1, COX6B1P3, CDKL5, RP11-47I22.4, GCC2, RPN2, FCRL5, MAB21L3,
HERC1, TIPIN, VPS13B, AL596220.1, GRIK2, AP002962.1, PPFIA2, KCNB1, RP5-926E3.1, SPDYE16, FMN1, DELEC1, RASEF, ETNK1, MCF2L2, SUCLG2P4, DNAJC10, RP11-10G15.4, KLK14, ABCC9, EYS, SLC22A24, SLC22A25, ADAM20, KLRD1,
TAOK1, PLCB1, ZNF286A, HACD4, DNAH7, MRTFB, CYB5R4, ZNF483, TBC1D32, NXNL2, ZNF85, CAPS2, CCDC66, SKINT1L, SLC4A10, CTB-127M13.1, ABCA9, SLC25A16, GLIPR1L2, USP17L2, R3HDM1, TPH2, MTCO3P8, RP11-592P9.3, USP17L11,
PHF20L1, CSPG4P12, RNGTT, PLEKHA5, CIAPIN1, MAP2, PLEKHH2, OOSP1P2, MYCBP2, ARAP2, GRIA3, TRPM7, B4GALNT2, ZNF146, SMG1P3, CCDC90B, REV3L, LRRC37A3, BAZ2B, ZNF670-ZNF695, RP4-800G7.1, ORC4, NFAT5, UBE3A, ANKRD36B,
KLF8, DDX3Y, SEPTIN7, TBC1D8, DGKI, RGPD5, DLGAP2, STXBP5L, CEP290, PCDH9, ERICH3, MPV17L, RP11-504P24.3, CCDC30, ZNF519, RP1-130L23.1, ARHGAP21, USP17L24, USP17L25, USP17L26, TMEM106B, BTBD8, RP11-118G23.4, IL1RAPL1, NDST3,
SHPRH, MACF1, WDR17, ABO, BLTP1, SMG1P5, ZBBX, SCN1A, MED12L, TECRL, DZIP3, MDN1, RAD50, FAM153B, RDH16, BNIP2, EPB41L2, APOL4, NF1, CACNA2D3, CTD-2146O16.1, AL109923.1, GPALPP1, KLRG1, ITGB8

Transcription factor: ZNF721 (zinc finger protein 721)
